Set: U251 Nuclear N4 30609389
Species: Homo sapiens
Database: Enrichr library SubCell BarCode
Set type: proteins located in a subcellular compartment
Resource: http://www.subcellbarcode.org/

Genes (903):
PRCC, ASH2L, IVD, DNMT1, METTL14, CHTF8, SRSF11, HABP4, ACOT1, POLD2, DR1, DDB1, MAD1L1, U2AF1, CDPF1, PABPN1, CACTIN, THRA, TCERG1, MEF2A, NELFCD, ZNF829, SUOX, MSH2, SNRPC,
TRPS1, SOX6, QKI, SCAF8, LUC7L, ACTN3, ZNF691, ZNF566, EP300, SNRPA, ZNF738, ARL14EP, HDAC2, FARSA, PDIA3, SOX13, HYOU1, ETV3, MDM2, NUCB1, CTBS, ZFP3, ARID1A, TAF5, POFUT1,
C12orf43, HMG20B, B3GLCT, SERF2, SOX4, RNASET2, CNOT12, HEXB, ABHD10, ETAA1, FBXO38, MBD3, PRMT8, CERCAM, IDH3A, RNF20, ANKRD11, TRIM24, MTF1, JAK3, KDM3A, TSHZ3, CDC7, DCLRE1C, SP4,
SIRT1, TBC1D10A, TCEAL1, GIGYF2, FOXK1, CCNE2, ANLN, MANF, MICALL2, KDM4C, PBX1, SRRT, NCAPD3, TLE1, SHMT2, RNMT, HIVEP1, CLSPN, ZNF76, NONO, TLK1, SNAPC2, POFUT4, SRSF2, SUPT5H,
MPG, ZNF217, DPF2, WDHD1, E2F1, PPIF, CPSF6, COL1A2, RPA1, TAF6, TIMM8B, FAM169A, SETD1A, RUNX1, GABPB1, CHCHD7, LRR1, DTL, RARA, LIN37, DAPK3, CDK11B, XRCC2, TLK2, MLH3,
TAF4, RCN1, DHX40, SFSWAP, PCCA, MLLT1, EARS2, TBL1XR1, TOPBP1, MXD3, XRCC4, HEXA, ENDOG, PAF1, NFAT5, NENF, RTF1, KDM1A, TXNDC5, CCDC12, DDIT3, CORO1C, ZBTB9, SFMBT1, PCGF3,
UBXN7, YY2, CRELD2, RSRC1, ZFPM1, PPP1R18, TIPIN, TERF2IP, CDT1, SETMAR, ALDH4A1, FAM199X, PDIA4, ZNF24, PYGO1, DAZAP1, POLD1, ATN1, CCDC174, GLDC, SPARC, HNRNPLL, TRMT1, FKBP5, PARP1,
BOD1L1, CNPY4, TP53BP1, BRD3, MORF4L1, DPP7, PRR12, TP53, TOX4, ZC3HC1, SCPEP1, NAF1, LUZP1, SPTBN2, RCOR3, DNASE2, SUMF2, GMEB2, RECQL, FILIP1L, PLD3, RPUSD2, HOMEZ, NAGA, ZC3H15,
BCL9, AMBRA1, CWC27, PLBD2, ALDH6A1, DHX16, NACC1, PRRX1, PRMT1, LMO4, IPPK, NUDT21, DAPK1, YAF2, CCNE1, WBP4, GTSE1, KDM3B, SMARCC1, PQBP1, CLK3, LRRC41, HEXIM1, ZNF503, KHDC4,
SERBP1, PHF21A, PUS1, RFX3, TCF12, ORC2, RAD50, CTSO, PDIA6, POGLUT3, RARB, ORC3, COL2A1, ARL6IP4, DIABLO, RPRD1A, CBX3, SS18, DHX34, PRPF39, NT5DC2, ZMYM2, UHRF2, ZNF446, MEF2D,
RFX7, ECI1, KDM5C, TPX2, SRRM2, PUF60, PPWD1, SYNGR3, LIN52, ECH1, MAN2B2, BCL9L, ZNF639, ISCA1, HSP90B1, AGGF1, FUBP1, ZEB2, HAPSTR1, PIAS4, ZNF30, SNAPC4, MCM4, CPOX, DDB2,
KIF4A, BTD, CPA4, PSPC1, MCM5, GOT2, CLN5, MYDGF, MSH3, TUT1, DDA1, GNS, DIDO1, HMGXB3, IARS2, SETD1B, TRIM33, COA5, SAP30BP, NASP, PABIR1, HIVEP3, CDK11A, CWC15, MCM7,
NCOA2, ZNF318, CPQ, RBM12, ZBTB3, POLA1, RAMAC, PUS3, NAB1, IRF2BP1, MBD6, CTNNBL1, WAC, LIN54, TEAD3, KCTD1, TRIM28, FNIP2, CCAR1, NR1D2, TEX9, SP3, HCFC1, DHTKD1, LDB1,
PSME3IP1, DDX17, EEA1, PRDM1, SKP2, KNL1, ZSCAN20, RBL2, MIER3, TRERF1, POFUT2, RBBP7, HEATR3, NACC2, USP3, GTF2H3, GPATCH8, NUDT8, ME2, SP1, HSCB, TADA2A, NKAPL, POGK, SNAPC3,
KMT2E, GATM, TFDP2, KDM4B, CCNT2, RPS21, PTGR3, CCNH, CTSH, DDX1, CIZ1, QRICH1, HNRNPK, H6PD, LEO1, PPP1R8, RNF220, SPDL1, ALKBH5, ZNF706, SUCLG1, TSLIG3B, DCAF1, POGLUT2, HDLBP,
SRF, GPS2, U2AF2, CRAT, ATP5IF1, MEF2C, PRPF18, ERO1A, INTS3, TAF8, ZNF654, TRIR, TRIAP1, ZNF521, ATXN1L, CTSV, MNAT1, CDCA4, ENGASE, CS, NCOA6, MIX23, ZNF507, PNKP, DPF1,
GPATCH1, FKBP9, POLB, CORO1B, CPSF7, GLA, NFYC, IGFALS, AGAP1, CCNL2, ZHX1, LIG4, FAHD1, CHD8, PBX2, FAM76A, SUPT4H1, HINT2, CSPP1, C9orf85, COL6A1, SORBS2, ALDH1B1, POU2F1, RBM33,
SPECC1L, ARGLU1, MESD, KLC3, POGLUT1, SNX27, FKBP14, NSL1, CIC, MCFD2, MAX, SRRM1, RBPJ, PCF11, SOX5, TET3, RBM27, PPP4R2, GALNS, PPT1, MRGBP, CCDC124, TTC33, CCNT1, USP28,
USP48, PRKRIP1, NCOR1, MAML3, CLPP, FKBP2, MED15, NRF1, SSBP4, SIX4, CCDC117, MIS12, HTATSF1, IDS, PRDM4, HMGN5, ACSS3, GMEB1, PRRC2B, MRE11, JMJD6, SDHAF4, RBBP5, ZBTB18, PRR14L,
SERPINH1, FNBP4, NARS2, VGLL4, CALR, P4HB, ZNF830, SORBS1, RYBP, MORC2, LUC7L3, ZEB1, CWF19L2, CHFR, CDKN1A, RANBP3, ATR, RBBP4, VCF1, SPIN1, SFPQ, AK2, GLUD1, GABPA, LARP7,
TSEN2, ZHX3, AEBP2, UTP25, TLE3, IRF2BPL, DDX46, FDX1, NPC2, ZNF410, PHF23, NELFA, MLF2, SLBP, GCDH, BPHL, NFYA, FUCA2, ISL2, MSRB2, KLF9, GATD3, ZNF598, GTF2E2, CCNL1,
PKNOX1, TRIM69, ACSS1, GORAB, IWS1, MCCC2, CSRP2, FKBP7, NR1H2, LIN9, ZBTB5, PPIC, MIER1, PRPF40A, NELFB, PNPT1, HDAC3, MYBL1, CTSC, DGUOK, NT5DC3, CTSB, SETDB1, SUMF1, PYGO2,
ATXN2L, MEIS1, FXN, CAT, CTR9, LIG1, PTTG1, PDLIM7, COA6, POLD4, FOXK2, CDC73, PER2, RACK1, RNF40, CTSL, CNPY3, TST, GTF2H5, ZBTB14, AKIRIN2, IDUA, MAD2L1BP, ZNF436, CREBBP,
ARNT, RERE, SPINDOC, KLF16, SIVA1, TGIF1, POLR3G, SERPINI1, CTDP1, HDX, ARSB, COA4, SIRT6, FOXP4, ATRIP, IRF2, ECM1, EOGT, CLP1, SF1, NCOR2, ATF7IP, S100PBP, ZNF579, PMS2,
EAF1, ASB7, KIFC1, TCF4, ZNF460, ZHX2, C9orf78, RNF111, TIMM8A, SCML2, EIF3D, DCAF15, BHLHA9, HDAC1, KMT2D, ACSF3, ARK2N, HIC1, NCAPH2, POLE4, SENP6, DSN1, MCEE, NFYB, PPIL4,
LGMN, RAD9A, BCAT2, ZNF207, ARID1B, SET, ACTN4, PRMT2IP, STEEP1, HSF2, HEXIM2, JMJD1C, SPTAN1, ZNF516, GPKOW, KDM4A, KDM6A, RCOR1, XPNPEP3, PPP4R3B, PLA2G15, PRMT6, ARSK, MCCC1, MCM2,
DBF4, USP1, XTBD1, PRC1, MCM6, MORC3, CDKN2AIP, MYBL2, SATB1, ID1, TET2, ACADL, GSE1, MCM3, NHLRC3, OXCT1, C1RL, MPLKIP, USP10, ACAD8, ANKRD12, IER2, TAF13, PRELID2, FLI1,
XRCC1, HIRIP3, OBI1, KLF12, SPTBN1, TLE4, PCCB, MAN2B1, ID3, RPRD1B, ZNF414, GAA, PPIB, TPR, FOXP1, ZNF669, PNISR, INTS13, ZNF33A, GANAB, TIMCC, RTEL1, ARSA, MSANTD2, AHNAK2,
NOL4L, RBM48, ACOT2, SATB2, TAF3, YEATS2, PLOD2, FBRS, AASS, ELF1, MNT, PAPOLG, CGGBP1, ZNF827, E2F3, ZNF608, RBIS, AHNAK, FAM133B, SOX9, C1orf122, C1orf174, RXRB, NUDT19, QSER1,
KLF3, CNOT2, TCF3, CCDC82, DCAF5, SURF2, SAMHD1, SNRNP70, PRIM2, RP9, BMAL2, WDR83, MSH6, MBIP, CDK9, IRX1, ZBTB35, CDK7, HDIP1, AFF4, DARS2, HARS2, TIMM23, PRCP, IRF2BP2,
CMTR1, ELF2, KBTBD7, PIAS2, CTBP1, MYSM1, LIG3, MEX3B, IGF2, THNSL1, D2HGDH, PCGF5, NCOA1, PCLAF, AMACR, WBP11, RAD54L2, SLC4A1AP, ZBTB43, ZNF609, ZC3H7A, SELENOH, HTRA2, ETV6, ZNF839,
NIPSNAP3A, ZNF655, NUFIP2, HIBADH, KHDRBS1, FAM76B, TRIM11, MSANTD4, ZFTRAF1, DEK, WAPL, RFXAP, SMCHD1, ERAP2, CALD1, SMARCE1, RBM26, FUCA1, PRPF40B, PRKCSH, TBL1Y, MAB21L1, POLD3, ZZZ3, ZNF618,
CXXC1, SMPDL3A, ERP29, CTBP2, HMBOX1, GTF2H1, IQCC, ATXN1, ZRANB2, CTSD, ZNF844, CLASRP, TXNDC12, CYCS, NELFE, PSME3, TSEN54, ERCC5, HIF1A, THYN1, POLA2, DDX42, LYRM2, ERCC8, TRMT10A,
GABPB2, BRD8, GPALPP1, SERPINB6, RBM25, BUB3, ETV5, METTL3, MEPCE, C1orf52, RMDN1, NSRP1, ZNF143, FOXJ3, ZNF688, RTCB, VRK1, PMPCB, ETV1, ATF1, SREK1, FMC1-LUC7L2, NBN, LRPAP1, KHSRP,
KLF4, USP7, ANGEL2, TSLIG2, MANBA, ZNF239, CALU, TCEA2, PCIF1, RNF138, DHX38, MEIS2, LRWD1, MLYCD, COA7, C8orf82, CBFA2T2, AUTS2, ELAC2, ERICH1, YY1, RSRC2, ATM, ELL2, DSCC1,
NAB2, LENG1, PDS5A, COL6A2, DAB2, ALDH2, SUGP1, COX17, CDK12, SCAF4, ACTN1, PPP4R3A, PITRM1, KAT14, GPBP1L1, POLE, ERAP1, RFX1, PRIM1, STK35, BAG4, ZMYM5, SNAPC5, TP73, SERPINB7,
NCOA3, BRD4, RBBP8
